GO term: positive regulation of circadian sleep/wake cycle, non-REM sleep
Species: Canis lupus familiaris
Database: Gene Ontology annotations
Description: Any process that activates or increases the duration or quality of non-rapid eye movement (NREM) sleep.
Identifier: GO:0046010
Synonyms: positive regulation of non-REM sleep; up regulation of circadian sleep/wake cycle, non-REM sleep; up-regulation of circadian sleep/wake cycle, non-REM sleep; upregulation of circadian sleep/wake cycle, non-REM sleep
Parent terms: is a regulation of circadian sleep/wake cycle, non-REM sleep; is a positive regulation of circadian sleep/wake cycle, sleep
Regulates: positively regulates circadian sleep/wake cycle, non-REM sleep
Aspect: biological process
Evidence codes: IEA electronic annotation

Genes annotated directly (1):
- GHRL (ghrelin and obestatin prepropeptide): involved in, IEA
